GO term: testosterone 6-beta-hydroxylase activity
Species: Macaca mulatta
Database: Gene Ontology annotations
Description: Catalysis of the reaction: O2 + reduced [NADPH--hemoprotein reductase] + testosterone = 6beta,17beta-dihydroxyandrost-4-en-3-one + H+ + H2O + oxidized [NADPH--hemoprotein reductase].
Identifier: GO:0050649
Synonyms: testosterone 6b-hydroxylase activity
Parent terms: is a steroid hydroxylase activity
Aspect: molecular function
Evidence codes: IBA biological aspect of ancestor; IEA electronic annotation

Genes annotated directly (2):
- CYP3A43 (cytochrome P450 family 3 subfamily A member 43): enables, IEA; IBA
- CYP3A4 (cytochrome P450 3A64): enables, IBA
